Compound: rosiglitazone
Species: Homo sapiens
Database: DSigDB
Evidence: PubChem bioassay activity

Targets (2):
- PPARG (peroxisome proliferator activated receptor gamma): Ratio Potency (uM) 0.0145209 uM; Potency 0.0151 uM
- HPGD (15-hydroxyprostaglandin dehydrogenase)
